# ZNF423 (zinc finger protein 423)

Organism: Homo sapiens
Source: ChEA3 tissue library, endocrine glands
Content: genes co-expressed with the factor in samples of this tissue

Co-expressed genes (300):
STIMATE-MUSTN1, C17orf100, HSP90AB6P, P2RY14, ATF4P1, ATF4P2, RP11-106M7.4, VPREB3, NPM1P38, NDUFB4P2, CBX3P1, HIGD1AP12, RPS27P15, RPS2P6, TMEM177, RP11-195F19.29, RP11-796G6.1, CTD-2161E19.1, AP000343.1, CHCHD2P3, RP11-134K13.2, CORT, RP11-90O23.1, RP11-360O19.5, RP11-549L6.2,
GCHFR, AL590762.6, PNMA3, G6PC2, EIF4A1P5, RP11-1259L22.2, RP11-706O15.8, SUB1P1, ALG1L1P, CBY1, RPL9P3, CD101, RPL31P15, ELL3, CTD-2061E19.1, KIAA1755, ST13P4, RP1-159M24.1, PTS, RPL6P2, DAAM2, ADGRG7, PPIAP15, MTND1P22, RPL34P34,
HEPH, SGF29, INS-IGF2, GAPDHP73, DNAAF11, FAM181B, RP11-242C24.2, RPL7AP6, PIWIL4, PBDC1, GAPDHP20, RPL7P56, RP11-112N19.2, RPS7P12, GPX6, HSPD1P7, BCS1L, RP11-643G16.4, GLRXP3, RP11-524O24.2, RP11-690D19.1, GLOD5, AC013399.3, GPX7, RPL12P14,
IL11RA, METTL9, HMGN2P25, RPS27P14, CYP2E1, LYPLAL1, CLRN1, TPT1P12, PGAM1P6, EEF1GP1, RP11-271C24.3, XRCC6P1, GAPDHP59, CIDEB, UBL5P2, RPL35AP31, ZNF346, RPL17P19, RPS7P3, MTND5P17, ENO4, RP11-93H12.3, NDUFB1P2, PILRA, RPL30P13,
OR10R1P, HMGB1P30, LA16C-349E11.1, TFF1, RPL7P38, RP11-632C17__A.1, RP11-229M1.2, NDUFB4P3, OR52R1, RP11-22B10.3, PRELID3BP11, HUS1B, NUTF2P3, WDR82P1, BIRC8, ADSS1, CTD-2530H12.5, SNRPEP2, CCDC42, CTA-268H5.9, PRDX2P2, MRPS21P6, RP11-701B6.1, RP11-19J5.1, ELOCP32,
AC098592.6, CYB5AP4, HMGB3P19, RP11-750I4.2, RPS3AP52, RP11-925D8.1, TPT1P7, BORCS8P1, COX6CP7, AC006014.8, RP11-709P2.1, HMGN1P4, RARRES2P11, RPS5P3, PTPMT1, RPL35AP19, PIGPP3, RP1-13D10.5, RP11-174E22.2, RPS24P1, HMGN2P24, CTD-2046J7.1, AC017078.1, C9, RP11-52B19.1,
RPS3AP35, RP11-355K23B.1, ARHGAP42P1, ATP5F1AP1, NPM1P28, FNTAP1, EEF1A1P21, RP11-12M9.3, TBC1D22A, MRM1, CTB-180A7.8, AC079305.5, GTF2F2P1, DUX4L16, RPL31P41, RP11-791G16.4, RP11-710E1.1, RP13-225O21.5, RP11-276H19.4, SUMO2P10, GPR171, TATDN2P1, RP11-155G14.1, CTB-152G17.4, MORF4L1P5,
RP11-255I10.1, MCCC1, PRELID3BP6, NPM1P30, CTD-2538A21.1, AC097713.5, KNOP1P4, HNRNPA1P18, RP11-65E22.2, RP1-253B10.1, AC005229.7, PPIAP25, ATP1B3P1, RP11-114F3.2, EIF5P2, RP11-322E11.1, RPL19P18, RP3-347M6.2, CTBP2P4, RP11-402P6.3, RP11-402P6.4, MYL6P4, RPS7P8, RP11-555H23.1, STIMATE,
RPL35P8, EIF3LP1, ALKBH3, RPS4XP15, RP5-1118D24.2, MTND5P23, RP11-29O6.2, RP11-30M20.1, RP11-248E9.7, NDUFA3P6, RP11-708H21.1, RP13-235E23.1, RPS18P1, AP000797.1, RP1-146I3.1, RPL21P111, HNRNPA1P52, PTPN20CP, RPS3AP53, CALM2P1, RPS24P18, CTD-2555K7.1, SHISAL2B, RP11-281J9.1, AP000721.4,
CTD-2562G15.2, POLD2P1, RP11-318G8.2, RPL23AP78, HSD3BP4, RPL15P18, SLC45A2, RP11-532L16.1, CAMKV, RPL23AP44, HNRNPA1P23, RP11-439A17.5, RP13-580B18.1, RP11-316K19.3, PPIAP30, HSPA8P15, RP11-471L13.3, RNPS1P1, RP11-548N1.1, AC024082.3, RP5-837J1.1, RP11-151H2.3, PHB1P11, RP11-62E14.2, KRT18P58,
RP11-69L16.3, CTA-714B7.4, RP11-641C17.4, RP11-10D7.5, AC012065.5, KRT8P43, RP11-172C16.4, SUCLG2P4, CBX3P4, RPS23P1, RP11-543B16.2, CHCHD3P3, SCN1A, PPP1R42, RPL10P5, USP17L6P, GPS2P1, LYSMD2, PDCL3P4, PLAC1, DCTD, RPL35P9, COX6A1P3, RPL3P9, CTB-85P21.1,
RP11-540B6.2, UQCRC2P1, TPT1P2, RP11-382N13.1, OXLD1, PPM1E, RP11-555K12.1, LARGE2, ZFP2, HTR3A, CLK2P1, RP11-335F8.2, NPM1P32, GORASP2, LAPTM4BP2, GSTO3P, EXOC2, TPI1P3, RP3-334F4.2, DDX3P3, RNF138P1, AC243756.1, CTC-360G5.8, GS1-393G12.13, ZIM2
